# nitric-oxide synthase regulator activity

Organism: Caenorhabditis elegans
Source: Gene Ontology annotations
Aspect: molecular function
Evidence codes: NAS non-traceable author statement

Binds to and modulates the activity of nitric oxide synthase.

Genes annotated directly (1):
- dyc-1 (Dystrophin-like protein 1): enables, NAS PMID:10996789

Identifier: GO:0030235
Synonyms: nitric oxide synthase regulator activity
Parent terms: is a enzyme regulator activity
